# vascular transport

Organism: Homo sapiens
Source: Harmonizome dataset GO Biological Process Annotations 2025
Set type: biological process
Association: gene-biological process associations from curated gene annotations
Measurement: association by literature curation

The directed movement of substances, into, out of or within a cell, either in a vascular tissue or in the vascular membrane. (Gene Ontology, GO_0010232)

Genes (85):
ABCC9, LRP3, LRP2, INSR, SLC16A2, ABCC2, SLC8A2, SLC6A6, FLVCR2, SLC22A8, SLC1A1, SLC7A5, ABCG2, SLC5A3, ABCC5, SLC38A5, SLC29A1, SLC29A4, SLC5A6, ABCC3, SLC13A3, SLC12A2, SLC2A4, ATP1B2, SLC4A3,
SLC1A2, SLC7A2, SLC1A5, SLC7A3, LEPROT, SLC7A8, SLC27A1, ATP1A2, SLC2A10, SLC1A4, ABCC1, SLC6A9, SLCO3A1, SLC22A5, SLC38A3, SLC16A1, SLC27A4, ATP8A1, AVPR1A, ABCB1, SLC4A8, C1D, SLC16A7, SLC2A3, SLC6A17,
SLC1A3, KCNJ8, ATP1A4, SLC6A13, MFSD2A, ATP2A3, SLC29A2, ATP2B4, SLC44A1, AGER, SLC16A12, SLC5A5, SLC22A2, SLC38A1, ABCC4, SLC22A1, SLC6A1, NHERF1, TFRC, SLC5A1, SLC24A3, SLC15A2, SLCO1C1, SLC19A1, SLC2A13,
SLC7A1, SLCO2B1, SLC6A20, SLC2A1, ABCA2, AVPR1B, SLC38A2, SLC22A3, SLC4A4, SLC28A2

Link: http://amigo.geneontology.org/amigo/term/GO:0010232
